dilated cardiomyopathy 1U
Homo sapiens, Rat Genome Database disease ontology annotations

A dilated cardiomyopathy that has material basis in mutation in the PSEN1 gene on chromosome 14q24.3.

Identifier: DOID:0110455
Synonyms: CMD1U
Parent terms: is a autosomal dominant disease; is a dilated cardiomyopathy
Evidence codes: EXP inferred from experiment; IAGP association of genotype and phenotype

Genes annotated directly (2):
- PSEN1 (presenilin 1): EXP from CTD; IAGP from ClinVar; IAGP from OMIM; 7 more
- MYL3 (myosin light chain 3): IAGP from ClinVar PMID:25741868
